Disease: developmental and epileptic encephalopathy 41
Species: Xenopus laevis
Database: Alliance of Genome Resources disease annotations
Description: A developmental and epileptic encephalopathy characterized by onset in the first days or weeks of life of seizures, severely impaired psychomotor development, and brain anomalies including delayed myelination, thin corpus callosum, and cerebral atrophy that has material basis in heterozygous mutation in the SLC1A2 gene on chromosome 11p13.
Identifier: DOID:0080442
Synonyms: DEE41; early infantile epileptic encephalopathy 41; EIEE41; SLC1A2-related condition
Parent terms: is a early infantile epileptic encephalopathy; is a autosomal dominant disease; is a developmental and epileptic encephalopathy
Evidence codes: IEA electronic annotation

Associated genes (2):
- slc1a2.L (solute carrier family 1 member 2 L homeolog): implicated via orthology, IEA based on SLC1A2 (Hsa)
- slc1a2.S (solute carrier family 1 member 2 S homeolog): implicated via orthology, IEA based on SLC1A2 (Hsa)
